# MEIS2 (Meis homeobox 2)

Organism: Homo sapiens
Source: ChEA3 tissue library, colon
Content: genes co-expressed with the factor in samples of this tissue

Co-expressed genes (300):
CFL2, PBX3, ATP2B4, RNF150, DIP2C, CCBE1, DIXDC1, LRCH2, AC013461.1, MSRB3, LONRF2, PRDM6, FERMT2, SYNM, AMOTL1, PGM5, FILIP1, SORBS1, AKT3, MAB21L2, KCNMA1, MXRA7, MYOCD, ANK2, PTGIS,
NRXN3, LMO3, MEIS1, TNS1, DNAAF9, HSPB8, CASQ2, LMOD1, TMEM35A, ATP1A2, CDON, SVIL, RYR3, KIAA0408, ARHGEF26, PDZRN4, CACNA1C, PRICKLE2, ZNF532, PALLD, MAPK4, NT5DC3, NPTX1, RASSF8, LSAMP,
DDR2, ZEB1, TACR2, DMD, FLNC, CSPG4, CACNA1H, DISP1, KANK2, STON1, CACNA2D1, DPP6, SLMAP, PLN, POPDC1, SCN7A, MAMDC2, PRUNE2, FAT4, PBX1, DNAJB5, ACTG2, GALNT17, FBXO30, PPP1R12B,
PRELP, SETBP1, BNC2, CLIP1, MPDZ, SLIT2, MYLK, FBXO32, SAMD4A, PYGO1, JCAD, LRIG1, RBPMS, FOXP2, KATNAL1, RNF180, RAB23, C14orf132, THBS4, CLIP4, ARHGAP10, ANKRD6, ZCCHC24, CAP2, PTCHD1,
KCNH2, BOC, AKAP6, ZFHX4, PEG3, TTBK2, NAV2, PPP1R12A, CC2D2A, PKD2, GJC1, MTURN, GNAO1, FRY, RUNX1T1, ACTA2, BAG2, HLF, NEXN, STARD9, TGFBR3, DPYSL3, DES, CNN1, SPEG,
LDB3, PDZRN3, HACD1, MTCL1, ENAH, RBFOX2, TBC1D1, KCNN3, CSRP1, PGR, RBFOX3, AHNAK2, FAXC, NLGN1, TMTC2, SYNPO2, HDAC4, NIBAN1, OLFML2A, SHISAL1, ADARB1, METTL24, NECAB1, RNF217, SCHIP1,
DSTN, PARVA, ANGPTL1, PLCD4, CCDC136, TMOD1, MN1, CPED1, SMTN, PCDH7, NACC2, SMPX, ASB5, FHL1, WWTR1, FMN2, MYL9, SLIT3, SLC8A2, TPM1, KCNMB1, ADCY5, MYH11, SLC8A1, EPHA7,
LPP, PRKG1, TAGLN, CAB39L, ASPN, FXYD6, HAND2, LRRC37A17P, DYNC2H1, NCAM1, EPHA6, GPRASP1, JPH2, FYCO1, PRKAA2, ZNF354C, CTNNA3, CLIP3, ABI2, CPXM2, IRAG1, MYOM1, RYR2, ZHX3, RBSN,
ADCYAP1R1, ITGA7, TCEAL1, SORBS2, SOBP, RAB9B, GYG1, RP11-382A20.3, MORN5, SYDE2, ROR2, PARD3B, CACNB2, ITGA1, STAC, DZIP1, SMYD1, PLCB1, CLMP, PDLIM3, FHOD3, SSPN, CH17-472G23.2, EHBP1, TEAD1,
HHIPL1, SSC5D, LIMS2, MITF, BMPR1A, POPDC2, JAM3, PDE5A, RERG, PTBP2, DCLK2, CHRDL1, MGP, RBPMS2, GALNT16, REEP1, TPM2, MACF1, TTC28, STARD13, PRKCA, HCFC2, TCEAL2, SEMA4C, FGFR1,
ZBTB47, ARNT2, MICU3, MYEF2, PTGER3, ZNF25, TSPYL5, NAP1L3, TMOD2, NCAM2, TENM3, DNAJC18, PTPN14, RP3-403A15.5, KLHL5, RABGAP1, SPART, CILP, KANK1, CAND2, TTLL7, WDFY3, ATRNL1, LRFN5, FLNA,
GUCY1B1, LARP6, POLK, HTR2B, SRGAP2C, NCS1, PTPRS, PCDHGB6, NAV1, HYDIN2, NFASC, PCDHB15, MTMR9, RIMKLB, PLPP7, ZFP28, NBEA, NRP2, KIAA1614, ENOX1, RGMA, MARK1, ILK, IGF1R, GHR
